Disease: blepharophimosis-impaired intellectual development syndrome
Species: Homo sapiens
Database: Alliance of Genome Resources disease annotations
Description: A syndrome that is characterized by a distinct facial appearance with blepharophimosis and global development delay and that has material basis in heterozygous mutation in the SMARCA2 gene on chromosome 9p24.
Identifier: DOID:0081442
Synonyms: BIS; SMARCA2-related blepharophimosis-intellectual disability syndrome
Parent terms: is a autosomal dominant disease; is a blepharophimosis; is a intellectual disability; is a syndrome
Evidence codes: IAGP association of genotype and phenotype

Associated genes (1):
- SMARCA2 (SWI/SNF related BAF chromatin remodeling complex subunit ATPase 2): implicated, IAGP
